Organism: Danio rerio
Source: Alliance of Genome Resources disease annotations
Evidence codes: IEA electronic annotation

Associated genes (2):
- runx2b (RUNX family transcription factor 2b): implicated via orthology, IEA based on RUNX2 (Hsa)
- runx2a (RUNX family transcription factor 2a): implicated via orthology, IEA based on RUNX2 (Hsa)

Disease: metaphyseal dysplasia-maxillary hypoplasia-brachydactyly syndrome
An osteochondrodysplasia characterized by metaphyseal flaring of long bones, enlargement of the medial halves of the clavicles, maxillary hypoplasia, variable brachydactyly, and dystrophic teeth that has material basis in heterozygous duplication of the RUNX2 gene on chromosome 6p21.1.
Identifier: DOID:0111513
Synonyms: MDMHB; METAPHYSEAL DYSPLASIA AND MAXILLARY HYPOPLASIA WITH OR WITHOUT BRACHYDACTYLY; metaphyseal dysplasia, maxillary hypoplasia, brachydactyly; metaphyseal dysplasia with maxillary hypoplasia and brachydactyly; metaphyseal dysplasia with maxillary hypoplasia with or without brachydactyly
Parent terms: is a brachydactyly; is a autosomal dominant disease; is a osteochondrodysplasia; is a Facies
